RIMS4 (Homo sapiens): relations recorded in curated interaction databases

RIMS4 interacts with APP (BioGRID) [PMID 21832049]; KCNE3 (BioGRID) [PMID 33961781]; PELI1 (IntAct/BioGRID) [PMID 32296183]; SPP1 (BioGRID) [PMID 22779921]; SRPK1 (IntAct/BioGRID) [PMID 23602568]; VIRMA (BioGRID) [PMID 29507755]; WDR83 (IntAct/BioGRID) [PMID 26186194, 28514442, 33961781].